Organism: Homo sapiens
Source: Harmonizome dataset HPO Gene-Disease Associations
Set type: phenotype
Association: gene-phenotype associations by mapping disease genes to disease phenotypes
Measurement: association by data aggregation

Genes (622):
A2ML1, ABAT, ABCC9, ABCD3, ABCD4, ACAN, ACP5, ACSL4, ACTA1, ACTB, ACTG1, ACTG2, ADA, ADAMTS10, ADAMTS2, AGA, AGL, AGPAT2, AHDC1, AIP, AKT1, ALG1, ALX3, AMER1, AMMECR1,
ANK1, ANKH, ANKRD11, ANO5, ANTXR1, AP1S2, AP4M1, ARID1B, ARNT2, ARVCF, ARX, ASNS, ASPH, ASXL1, ATM, ATP10A, ATP6V0A2, ATP7A, ATPAF2, ATR, ATRIP, ATRX, AXIN2, B3GALT6, B3GAT3,
B3GLCT, B9D1, B9D2, BANF1, BAZ1B, BCR, BDNF, BLM, BLNK, BMP2, BMP4, BMPER, BPNT2, BRAF, BRCA2, BRIP1, BSCL2, BTK, BUB1, BUB1B, BUB3, C12orf57, CA2, CANT1, CASK,
CAV1, CC2D2A, CCBE1, CCDC22, CCDC39, CCDC40, CCDC8, CD19, CD79A, CD79B, CD81, CD96, CDC6, CDKL5, CDT1, CEP135, CEP152, CEP290, CEP57, CFAP298, CFI, CHD7, CHL1, CHN1, CHRNA1,
CHRNB1, CHRND, CHRNE, CHRNG, CHST14, CHUK, CILK1, CLCF1, CLCN7, CLIP2, CNTN4, COG6, COL10A1, COL11A1, COL11A2, COL18A1, COL1A1, COL1A2, COL2A1, COL3A1, COL5A1, COL5A2, COL9A1, COL9A2, COL9A3,
COLEC11, COMT, COX7B, CPAP, CR2, CRBN, CREBBP, CRKL, CRLF1, CRPPA, CTDP1, CTLA4, CTNND2, CTSK, CUL7, CYBA, CYBB, CYFIP1, CYP1B1, D2HGDH, DCHS1, DDR2, DEAF1, DHCR24, DHCR7,
DHODH, DIS3L2, DLX3, DNA2, DNAAF1, DNAAF11, DNAAF19, DNAAF2, DNAAF3, DNAAF4, DNAAF5, DNAI1, DNAI2, DNAL1, DNMT3B, DOCK6, DOCK8, DOK7, DPAGT1, DPM1, DPM2, DRC1, DRC2, DYM, DYNC2H1,
DYNC2I1, DYNC2I2, EBP, ECEL1, EDA, EDARADD, EDN1, EFEMP2, EFTUD2, EHMT1, EIF4A3, ELN, EMG1, EP300, EPG5, ERBB3, ERCC1, ERCC2, ERCC4, ERCC5, ERCC6, ERCC8, ERF, ESCO2, EXT1,
EYA1, EZH2, FAM111A, FAM20C, FANCA, FANCB, FANCC, FANCD2, FANCE, FANCF, FANCG, FANCI, FANCL, FANCM, FAT4, FBN1, FBN2, FCGR3A, FERMT1, FGD1, FGF10, FGF20, FGF3, FGFR1, FGFR2,
FGFR3, FIG4, FLII, FLNA, FLNB, FLVCR2, FMR1, FNBP4, FOS, FOXC1, FOXE1, FOXG1, FTO, FUCA1, GABRD, GALNS, GATA1, GBA1, GHR, GJA1, GJB6, GLB1, GLE1, GLI2, GLI3,
GNAI3, GNAS, GNPAT, GNPTAB, GNPTG, GORAB, GP1BB, GPC3, GPC4, GPC6, GSC, GTF2I, GTF2IRD1, GUSB, H19, HBA1, HBA2, HCCS, HDAC4, HDAC6, HDAC8, HDAC9, HERC2, HHAT, HIRA,
HLA-DPB1, HMGA2, HNF1B, HOXB1, HRAS, HSD17B4, HSPG2, HYDIN, HYLS1, IBA57, ICOS, IDUA, IFT43, IFT80, IGBP1, IGF1, IGHM, IGLL1, IL11RA, IL1RAPL1, IL21R, IL2RG, INSR, IRF6, ITGA8,
KAT6B, KCNAB2, KCNE5, KCNJ2, KCTD1, KDM5C, KIF11, KIF22, KIF7, KIFBP, KLHL41, KPTN, KRAS, LARP7, LBR, LEMD3, LETM1, LIFR, LIG4, LIMK1, LMNA, LRBA, LRP2, LRP4, LRP5,
LRPPRC, LRRC8A, LTBP3, LTBP4, MAFB, MAN1B1, MAN2B1, MAP2K1, MAP2K2, MAPK1, MBD5, MECP2, MED12, MEGF8, MGAT2, MGP, MKS1, MMP2, MOGS, MRPS22, MS4A1, MSX1, MUSK, MYCN, MYD88,
MYH3, MYH8, NAA10, NALCN, NBN, NCF1, NCF2, NCF4, NDP, NECTIN1, NELFA, NF1, NFIX, NFKB2, NHEJ1, NHS, NIPBL, NME8, NOTCH2, NRAS, NSD1, NSD2, NSDHL, NSUN2, OBSL1,
OCA2, OCLN, OCRL, ODAD1, ODAD2, OFD1, OPHN1, ORC1, ORC4, ORC6, OTX2, PALB2, PAX1, PAX2, PAX3, PAX6, PAX9, PCNT, PDE4D, PEPD, PEX1, PEX10, PEX11B, PEX12, PEX13,
PEX14, PEX16, PEX19, PEX2, PEX26, PEX3, PEX5, PEX6, PEX7, PGM1, PHEX, PHGDH, PIEZO2, PIGA, PIGN, PIGV, PIK3R1, PITX2, PKHD1, PLA2G6, PLCB4, PLOD3, PNP, POC1A, POLD1,
POLE, POLR1C, POLR1D, POMGNT1, POR, POU1F1, PQBP1, PRDM16, PREPL, PRKAR1A, PRKCD, PRRX1, PRTN3, PSAT1, PTCH1, PTCH2, PTDSS1, PTEN, PTF1A, PTH1R, PTPN11, PTPN22, PUS1, PYCR1, RAB18,
RAB23, RAB3GAP1, RAB3GAP2, RAB40AL, RAD21, RAD51C, RAF1, RAI1, RAPSN, RARB, RB1, RBBP8, RBM10, RBM8A, RECQL4, RET, RFC2, RIPK4, RIT1, RMRP, RNU4ATAC, ROR2, RPGR, RPGRIP1, RPGRIP1L,
RPL5, RPS19, RPS6KA3, RSPH1, RSPH4A, RSPH9, RUNX2, SATB2, SC5D, SCARF2, SCN4A, SCN9A, SEC23A, SEMA3E, SEMA5A, SERPINH1, SETBP1, SETD5, SF3B4, SH2B1, SH3BP2, SH3PXD2B, SHANK3, SHH, SHOX,
SIM1, SIX1, SIX3, SIX5, SIX6, SKI, SLC12A6, SLC16A2, SLC25A19, SLC26A2, SLC29A3, SLC2A10, SLC35A3, SLC35D1, SLC3A1, SLC6A8, SLC9A6, SLCO5A1, SLX4, SMAD4, SMC1A, SMC3, SMOC1, SMS, SNIP1,
SNRPN, SNX10, SNX3, SOS1, SOST, SOX9, SP7, SPAG1, SPART, SPEG, SPRED1, STAC3, STAMBP, STRA6, STRADA, SUFU, SULF1, TAFAZZIN, TAP1, TAP2, TAPBP, TAT, TBC1D20, TBC1D7, TBCE,
TBL2, TBX1, TBX15, TBX2, TBX22, TBX4, TBXAS1, TCF12, TCF3, TCIRG1, TCOF1, TCTN2, TCTN3, TFAP2A, TFAP2B, TGFA, TGFB1, TGFB2, TGFB3, TGFBR1, TGFBR2, TMCO1, TMEM165, TMEM216, TMEM231,
TMEM237, TMEM67, TMEM70, TNFRSF11B, TNFRSF13B, TNFRSF13C, TNFSF11, TNFSF12, TNNI2, TNNT3, TP63, TPM2, TRIM37, TRIP11, TRPS1, TWIST1, UBA1, UBB, UBE2A, UBE3A, UBE3B, UFD1, UNC119, UPF3B, USB1,
VPS13B, VPS33B, VTI1A, WAS, WASHC5, WDPCP, WDR35, WIPF1, WNT10A, WNT3, WNT5A, WNT7A, WT1, YARS2, ZBTB18, ZBTB20, ZBTB24, ZC4H2, ZDHHC9, ZMPSTE24, ZMYND10, ZNF335

Gene set: abnormality of facial skeleton
An abnormality of one or more of the set of bones that make up the facial skeleton. (Human Phenotype Ontology, HP_0011821)
Link: http://compbio.charite.de/hpoweb/showterm?id=HP:0011821
